# Non-classical monocyte, Bone marrow

Organism: Homo sapiens
Source: CellMarker 2.0
Tissue: Bone marrow
Condition: normal

Marker genes (3):
- SECISBP2L (SECIS binding protein 2 like): reported as SLAN; review (PMID 29313948)
- FCGR3A (Fc gamma receptor IIIa): reported as CD16; review (PMID 29313948, 31402908)
- CX3CR1 (C-X3-C motif chemokine receptor 1): review (PMID 29313948)

Cell Ontology: CL:0000875
Papers: Human dendritic cell subsets: an update. Immunology 2018 (PMID 29313948) | Tuning the Tumor Myeloid Microenvironment to Fight Cancer. Frontiers in immunology 2019 (PMID 31402908)
